DrugBank Drug Targets
Organism: Homo sapiens
Source: Harmonizome
Sets of proteins targeted by drugs by manual literature curation

CES1 ((1S,7S,8S,8AR)-1,2,3,7,8,8A-HEXAHYDRO-7-METHYL-8-[2-[(2R,4R)-TETRAHYDRO-4-HY DROXY-6-OXO-2H-PYRAN-2-YL]ETHYL]-1-NAPHTHALENOL)
XIAP (N-METHYLALANYL-3-METHYLVALYL-4-PHENOXY-N-(1,2,3,4-TETRAHYDRONAPHTHALEN-1-YL)PROLINAMIDE)
F2 (2-[N'-(4-AMINO-BUTYL)-HYDRAZINOCARBONYL]-PYRROLIDINE-1-CARBOXYLIC ACID BENZYL ESTER)
TLR2 (OspA lipoprotein)
CTRB1 (L-1-NAPHTHYL-2-ACETAMIDO-ETHANE BORONIC ACID)
ARG1, NOS1, NOS2, NOS3 (N-Omega-Hydroxy-L-Arginine)
CSNK1G3 ({[4-AMINO-2-(3-CHLOROANILINO)-1,3-THIAZOL-5-YL](4-FLUOROPHENYL)METHANONE)
DUT (Deoxyuridine-5'-Diphosphate)
F2 (3-(7-DIAMINOMETHYL-NAPHTHALEN-2-YL)-PROPIONIC ACID ETHYL ESTER)
CCNA2 (9-amino-5-(2-aminopyrimidin-4-yl)pyrido[3',2':4,5]pyrrolo[1,2-c]pyrimidin-4-ol)
ESR1, NCOA2 (RALOXIFENE CORE)
SRC ((2E)-N-{4-[(3-bromophenyl)amino]quinazolin-6-yl}-4-(dimethylamino)but-2-enamide)
F2 (4-({[4-(3-METHYLBENZOYL)PYRIDIN-2-YL]AMINO}METHYL)BENZENECARBOXIMIDAMIDE)
CYP2C9 (4-Hydroxy-3-[(1s)-3-Oxo-1-Phenylbutyl]-2h-Chromen-2-One)
SAT1 (N-ethyl-N-[3-(propylamino)propyl]propane-1,3-diamine)
GGPS1 ([2-(3-DIBENZOFURAN-4-YL-PHENYL)-1-HYDROXY-1-PHOSPHONO-ETHYL]-PHOSPHONIC ACID)
HSP90AA1 (2-amino-4-[2,4-dichloro-5-(2-pyrrolidin-1-ylethoxy)phenyl]-N-ethylthieno[2,3-d]pyrimidine-6-carboxamide)
PIM1 (4-[3-(4-chlorophenyl)-2,1-benzisoxazol-5-yl]pyrimidin-2-amine)
FDPS, IDI1 (Dimethylallyl Diphosphate)
F10 (THIENO[3,2-B]PYRIDINE-2-SULFONIC ACID [2-OXO-1-(1H-PYRROLO[2,3-C]PYRIDIN-2-YLMETHYL)-PYRROLIDIN-3-YL]-AMIDE)
CA1, CA2 (ETHYL 3-[4-(AMINOSULFONYL)PHENYL]PROPANOATE)
AKT1, GSK3B (5-(5-chloro-7H-pyrrolo[2,3-d]pyrimidin-4-yl)-4,5,6,7-tetrahydro-1H-imidazo[4,5-c]pyridine)
IRAK4 (1-(3-HYDROXYPROPYL)-2-[(3-NITROBENZOYL)AMINO]-1H-BENZIMIDAZOL-5-YL PIVALATE)
RARG (4-[3-Oxo-3-(5,5,8,8-Tetramethyl-5,6,7,8-Tetrahydro-Naphthalen-2-Yl)-Propenyl]-Benzoic Acid)
ABO (octyl 3-amino-3-deoxy-2-O-(2,6-dideoxy-alpha-L-lyxo-hexopyranosyl)-beta-D-galactopyranoside)
PTPN1 (Compound 5, 2-(Naphthalen-1-Yl-Oxalyl-Amino)-Benzoicacid)
HSP90AA1 (4-methyl-7,8-dihydro-5H-thiopyrano[4,3-d]pyrimidin-2-amine)
F10 (4-{[(E)-2-(5-CHLOROTHIEN-2-YL)VINYL]SULFONYL}-1-(1H-PYRROLO[3,2-C]PYRIDIN-2-YLMETHYL)PIPERAZIN-2-ONE)
ESR1, NCOA2 (dimethyl (1R,4S)-5,6-bis(4-hydroxyphenyl)-7-oxabicyclo[2.2.1]hepta-2,5-diene-2,3-dicarboxylate)
PRSS1 (5-amino-2,4,6-tribromobenzene-1,3-dicarboxylic acid)
